Xanthine nephrolithiasis
Homo sapiens, Human Phenotype Ontology gene annotations

The presence of xanthine-containing calculi (stones) in the kidneys.

Identifier: HP:0000804
Synonyms: Urinary xanthine stones; Xanthine stones
Parent terms: is a Kidney stone

Genes with this phenotype in their diseases (3):
- MOCS1 (molybdenum cofactor synthesis 1): sulfite oxidase deficiency due to molybdenum cofactor deficiency type A (OMIM:252150)
- XDH (xanthine dehydrogenase): xanthinuria type I (OMIM:278300)
- MOCS2 (molybdenum cofactor synthesis 2): sulfite oxidase deficiency due to molybdenum cofactor deficiency type B1 (OMIM:252160)
